Cellulitis and abscess of foot, toe
Homo sapiens, Enrichr library PheWeb 2019

Set type: genes mapped to variants associated with a trait
Resource: http://pheweb.sph.umich.edu/

Genes (21):
ARID4A, ARMH4, BBS10, C21orf91, CDCA7L, CHN1, CTB-78H18.1, DACT1, DYNC1I1, EDA, GRIK4, INPP5D, IRX4, KIAA0586, NOL4, NT5DC3, PLA2R1, PSMA3, TRABD2B, UNCX, UTRN
